GO term: regulation of transcription by glucose
Species: Xenopus tropicalis
Database: Gene Ontology annotations
Description: Any process involving glucose that modulates the frequency, rate or extent or transcription.
Identifier: GO:0046015
Parent terms: is a regulation of DNA-templated transcription
Aspect: biological process
Evidence codes: IBA biological aspect of ancestor

Genes annotated directly (1):
- rrp8 (ribosomal RNA processing 8): involved in, IBA
